DNA strand resection involved in replication fork processing
Sus scrofa, Gene Ontology annotations

The 5' to 3' exonucleolytic resection of DNA at the site of a stalled replication fork that contributes to replication fork processing.

Identifier: GO:0110025
Parent terms: is a DNA metabolic process; part of replication fork processing
Aspect: biological process
Evidence codes: IEA electronic annotation

Genes annotated directly: involved in, IEA (5):
SAMHD1, RBBP8, MRE11, RAD50, EXO1
